# presumptive diencephalon

Organism: Danio rerio
Source: FishEnrichr library Phenotype GeneRIF Predicted zscore
Set type: genes predicted for the term from their co-expression with genes already linked to it

Genes (83):
- ackr3b (atypical chemokine receptor 3b)
- ajuba (ajuba LIM protein)
- amotl2a (angiomotin like 2a)
- arf1 (ARF GTPase 1)
- ascl1a (achaete-scute family bHLH transcription factor 1a)
- ascl1b (achaete-scute family bHLH transcription factor 1b)
- boc (BOC cell adhesion associated, oncogene regulated)
- cav3 (caveolin 3)
- ccndx (cyclin Dx)
- cdh2 (cadherin 2, type 1, N-cadherin (neuronal))
- cdkn1ca (cyclin dependent kinase inhibitor 1Ca)
- cdon (cell adhesion associated, oncogene regulated)
- cemip2 (cell migration inducing hyaluronidase 2)
- col18a1a (collagen type XVIII alpha 1 chain a)
- col4a5 (collagen type IV alpha 5 chain)
- col4a6 (collagen, type IV, alpha 6)
- creb3l2 (cAMP responsive element binding protein 3 like 2)
- cxcl12b (C-X-C motif chemokine ligand 12b)
- dla (deltaA)
- dld (deltaD)
- dlx3b (distal-less homeobox 3b)
- dlx5a (distal-less homeobox 5a)
- epha4a (eph receptor A4a)
- ephb4b (eph receptor B4b)
- ewsr1a (EWS RNA binding protein 1a)
- fgfr2 (fibroblast growth factor receptor 2)
- foxc1a (forkhead box C1a)
- fzd2 (frizzled class receptor 2)
- fzd7a (frizzled class receptor 7a)
- gbx2 (gastrulation brain homeobox 2)
- gli2a (GLI family zinc finger 2a)
- gli2b (GLI family zinc finger 2b)
- gpc4 (glypican 4)
- her8a (hairy-related 8a)
- hoxd4a (homeobox D4a)
- id1 (inhibitor of DNA binding 1, HLH protein)
- igf2bp1 (insulin like growth factor 2 mRNA binding protein 1)
- isl2a (ISL LIM homeobox 2a)
- lamb1a (laminin subunit beta 1a)
- lfng (LFNG O-fucosylpeptide 3-beta-N-acetylglucosaminyltransferase)
- mdka (midkine a)
- meis1b (Meis homeobox 1 b)
- meis3 (myeloid ecotropic viral integration site 3)
- naca (nascent polypeptide associated complex subunit alpha)
- net1 (neuroepithelial cell transforming 1)
- neurog1 (neurogenin 1)
- nkx6-1 (NK6 homeobox 1)
- nkx6-2 (NK6 homeobox 2)
- nog1 (noggin 1)
- notch3 (notch receptor 3)
- nr2e1 (nuclear receptor subfamily 2, group E, member 1)
- nr2f1a (nuclear receptor subfamily 2, group F, member 1a)
- nrarpa (NOTCH regulated ankyrin repeat protein a)
- olig4 (oligodendrocyte transcription factor 4)
- pcdh18b (protocadherin 18b)
- pitx3 (paired-like homeodomain 3)
- plod1a (procollagen-lysine, 2-oxoglutarate 5-dioxygenase 1a)
- pou3f2b (POU class 3 homeobox 2b)
- prdm12b (PR domain containing 12b)
- ptch2 (patched 2)
- rpl22 (ribosomal protein L22)
- rpl36 (ribosomal protein L36)
- rps19 (ribosomal protein S19)
- s1pr1 (sphingosine-1-phosphate receptor 1)
- sae1 (SUMO1 activating enzyme subunit 1)
- sec31a (SEC31 homolog A, COPII coat complex component)
- selenoh (selenoprotein H)
- serpinh1b (serpin peptidase inhibitor, clade H (heat shock protein 47), member 1b)
- sfrp5 (secreted frizzled-related protein 5)
- slit3 (slit homolog 3 (Drosophila))
- smad1 (SMAD family member 1)
- smo (smoothened, frizzled class receptor)
- sox11a (SRY-box transcription factor 11a)
- sox2 (SRY-box transcription factor 2)
- sp9 (sp9 transcription factor)
- tfap2a (transcription factor AP-2 alpha)
- tnnt3a (troponin T type 3a (skeletal, fast))
- vangl2 (VANGL planar cell polarity protein 2)
- wls (Wnt ligand secretion mediator)
- wnt5b (wingless-type MMTV integration site family, member 5b)
- yap1 (Yes1 associated transcriptional regulator)
- ybx1 (Y box binding protein 1)
- znf503 (zinc finger protein 503)
